Organism: Homo sapiens
Source: Harmonizome dataset CCLE Cell Line Proteomics
Set type: cell line
Association: gene-cell line associations by differential expression of genes across cell lines
Measurement: protein expression by mass spectrometry

Genes (336):
IDS, SEC14L1, OASL, ATR, MARCHF5, ZNF428, DNAJA4, RABAC1, APOL1, TGFBR2, TRIM33, SESTD1, RAB2B, FSTL3, CLIC6, CFI, EPS8L2, EXOC6, NCOR2, ACBD7, MTBP, MAN1A2, CHST12, NUDT6, SERPINB8,
RAB5IF, GNG5, TMTC3, MRPS14, CADPS, MMADHC, TEAD1, TCOF1, LRATD2, BANP, EDF1, CD63, FRMD8, FSD1L, RIOK3, VAPB, ZMYM1, CHN1, GABARAPL1, ESRP1, APOH, RPS3A, CAMSAP3, RASAL2, TENM2,
NEK6, TRIM16, RUVBL2, PLAT, TRIP6, SEPTIN4, RARS2, XPR1, SUOX, BDH2, DIPK1A, SLC27A4, ATF3, CHORDC1, FERMT2, P2RX4, FKBP3, RAB27A, RPL36, NOVA1, IGSF3, ZMYM2, CD2BP2, SPCS2, LSM14B,
CCDC127, MICU1, PLEKHA5, GOLGA4, THOC1, PGAM5, FGFR1, KRT6B, ERO1B, SLC25A35, FAM193A, MANEA, CPLX1, DENR, ARHGAP21, CDK11B, PLSCR1, CIT, HIKESHI, ACO2, PLEKHA6, PLP2, RPAP2, NDUFS3, FCHO2,
PPIA, WDR33, DCLK1, ANAPC11, FHIP1B, DMAC2, HYCC1, FHL1, GOLGA7, NDUFV2, ESCO1, IGF1R, KANK1, IFT140, FOCAD, DNAJC15, SHCBP1, GALNT3, RPL22, CRTC1, ADAP1, CLTA, EPN1, URB2, MT1L,
ACVR1B, MBNL2, DSTYK, MISP, DCAF11, CCDC85C, ZBTB7A, POLR2H, PIK3C2A, WDR75, ERGIC1, H1-0, TTC39C, NPRL2, SRM, METTL5, FAHD1, CFL1, UBE2E2, TTI2, TNFRSF21, GATD1, ELK1, DOCK10, POLDIP2,
PKD2, ACTA2, LONP2, SIRT5, C2orf68, PRKCE, CENPH, KMT5A, RBM15, MLXIP, SSH1, SLC11A2, DNAJC5, ZBTB10, TARS3, NPM1, LRIG1, DHRS7, CNTN1, SMPD3, ZNF597, NAPG, ZDHHC17, PPP2R5B, SOX9,
B4GALT7, SLC12A2, SLC25A4, RNF17, ITGA6, MRPS17, AP5B1, SYS1, SRP68, GNAI2, SNX33, BIN1, HDAC5, KIAA0513, SLIT1, P4HA2, INTS1, EDC4, TCEAL3, GRHL1, LLGL2, ITPR2, WNK2, NANS, SKP2,
HDHD5, SLC1A5, NSMCE2, PALD1, RNPEP, RAB18, ATF6, L2HGDH, LAMC1, ENDOG, HMGXB4, ASS1, DCAF8, POLR2B, MAPK10, PYCR3, CAMKMT, IDH2, FLRT3, SRD5A3, DTNA, HSPA5, RSU1, MRPS15, RAE1,
VLDLR, MND1, CDC45, DDB2, CENPM, LDLR, TRAPPC4, RAB2A, EDC3, HAUS2, MYO18A, TAGLN2, SRPRA, PTPN11, DUSP22, HSPA8, RPAP3, OGDH, SPTBN4, KCTD1, BLMH, DCTN3, LZTS2, LOXL4, SH3BP2,
SNAPC2, C1orf21, DIAPH1, VHL, IFRD1, RNF169, RAB43, RALGPS2, AGPAT3, S100A10, YES1, SLAIN2, ORC3, DHX35, B4GALNT1, SNRPD3, TAPBP, SARS2, ZNF609, HS2ST1, RPL7L1, CTNNB1, PGM2L1, TMEM231, ZNF827,
TPP1, CRAT, CWC15, STK11IP, AKIRIN2, RRAGC, ROS1, REXO4, GET1, MGME1, HGD, NFYB, SHARPIN, CHAC2, ARL1, WRNIP1, PKP1, CENPS, SNX24, UBAP2, TFRC, ALDH1L2, CCDC51, PGAP6, TMEM186,
MAP3K11, RAD51C, DST, PCBP3, DIP2C, PSMG1, SQOR, RALA, MPZL1, MLH1, ATL1, GOLGA5, MDK, NT5DC1, ECHDC3, IRF6, POFUT2, PSMA1, UBN1, TOR1B, RAB5C, PIK3C3, LYST, IKBIP, ATXN3,
ZFPL1, CDK5RAP1, TIMM9, TRIM2, PIN1, TFIP11, STC2, NAT1, ZDHHC3, SUSD5, PSMB9

Set: CMK_HAEMATOPOIETIC_AND_LYMPHOID_TISSUE
Myeloid Leukemia Associated with Down Syndrome cell line (Cancer Cell Line Encyclopedia)
Link: https://depmap.org/portal/cell_line/CMK_HAEMATOPOIETIC_AND_LYMPHOID_TISSUE
